# RNA polymerase II preinitiation complex assembly

Organism: Sus scrofa
Source: Gene Ontology annotations
Aspect: biological process
Evidence codes: IBA biological aspect of ancestor; IEA electronic annotation

The formation of a large multiprotein-DNA complex that self-assembles on gene promoter through the sequential recruitment of the general initiation factors that compose the preinitiation complex (PIC) (which may include TFIIA, TFIIB, TFIID, TFIIE, TFIIF, and TFIIH complexes). The PIC engages RNA polymerase II on its DNA template strand and sparks polymerization of the first few RNA nucleotides of the nascent transcript, of which 8 are base-paired with the DNA template within a DNA bubble. PIC assembly may result in a pause step, which marks the end of the PIC assembly and may be followed by promoter clearance (exact synonym: promoter escape). For RNA polymerase II PIC assembly is preceded by the formation of a nucleosome-free region that allows the transcription machinery to access the promoter DNA.

Genes annotated directly (6):
- A0A8W4FA63: involved in, IEA; IBA
- A0A8W4FLZ6: involved in, IEA; IBA
- TAF11 (TATA-box binding protein associated factor 11): involved in, IEA; IBA
- TAF12 (TATA-box binding protein associated factor 12): involved in, IBA; IEA
- TAF7 (TATA-box binding protein associated factor 7): involved in, IBA; IEA
- TAF9 (TATA-box binding protein associated factor 9): involved in, IBA; IEA

Genes annotated directly: involved in, IBA (7):
- A0A286ZZK3
- A0A287ARI6
- A0A287B4W4
- DR1 (down-regulator of transcription 1)
- TAF6 (TATA-box binding protein associated factor 6)
- TAF6L (TATA-box binding protein associated factor 6 like)
- TAF7L (TATA-box binding protein associated factor 7 like)

Genes annotated directly: involved in, IEA (11):
- GTF2B (general transcription factor IIB)
- GTF2E1 (general transcription factor IIE subunit 1)
- GTF2E2 (general transcription factor IIE subunit 2)
- TAF8 (TATA-box binding protein associated factor 8)
- TAF3 (TATA-box binding protein associated factor 3)
- TAF13 (TATA-box binding protein associated factor 13)
- TAF2 (TATA-box binding protein associated factor 2)
- TAF4 (TATA-box binding protein associated factor 4)
- ESR1 (estrogen receptor 1)
- TAF5 (TATA-box binding protein associated factor 5)
- TAF10 (TATA-box binding protein associated factor 10)

Identifier: GO:0051123
Synonyms: RNA polymerase II transcription PIC biosynthesis; RNA polymerase II transcription PIC formation; RNA polymerase II transcriptional preinitiation complex assembly; RNA polymerase II transcriptional preinitiation complex formation
Parent terms: is a transcription preinitiation complex assembly; part of transcription initiation at RNA polymerase II promoter
